Organism: Macaca mulatta
Source: Gene Ontology annotations
Aspect: biological process
Evidence codes: IEA electronic annotation

Genes annotated directly (3):
- ACTN3 (actinin alpha 3): involved in, IEA
- NEUROG1 (neurogenin 1): involved in, IEA
- TIFAB (TIFA inhibitor): involved in, IEA

Further genes annotated to more specific terms (1):
GRK2

GO term: negative regulation of relaxation of muscle
Any process that stops, prevents or reduces the frequency, rate or extent of relaxation of muscle.
Identifier: GO:1901078
Synonyms: down regulation of relaxation of muscle; down-regulation of relaxation of muscle; downregulation of relaxation of muscle
Parent terms: is a negative regulation of multicellular organismal process; is a regulation of relaxation of muscle
Regulates: negatively regulates relaxation of muscle
Child terms with annotated genes: negative regulation of relaxation of smooth muscle (1)
